ES3
Homo sapiens, Harmonizome dataset COSMIC Cell Line Gene Mutation Profiles

Set type: cell line
Association: gene-cell line associations by mutation of gene in cell line
Measurement: gene mutation by data aggregation

Genes (324):
AAAS, ACADSB, ACCS, ACKR5, ACSF2, ACSM2B, ADAM20, ADAMTSL2, ADAT2, ADGRA1, ADGRV1, AHNAK2, AIMP2, ALMS1, ALOX12B, AMACR, ANKRD12, ANKRD36C, ANKRD44, ANPEP, APBA1, APOA5, ARFGEF3, ARHGAP32, ARHGEF38,
ATG2B, ATP1A3, ATRX, AXDND1, BBX, BCAM, BMP6, BRMS1, C8A, CACNA2D4, CCDC141, CCDC33, CCDC70, CCN4, CDC50A, CDH23, CDK6, CENPF, CEP250, CHMP4A, CLDN8, CLMN, CMYA5, CNKSR2, CNTNAP1,
COL17A1, CPN1, CPXM1, CR2, CSF2, CSF3R, CST8, CYP11B2, DCAF4, DDX18, DDX20, DDX21, DIS3, DLC1, DLG1, DMBT1, DMRT3, DNAH11, DOCK7, DPF1, DPP3, DRC1, DUSP6, DUSP9, EEF1AKMT1,
EML3, EML5, ENPP1, EPB41L3, EPS8L2, EXOC7, FAM135B, FAM13A, FAM81B, FAT1, FAT2, FBH1, FBLN2, FBXW9, FDXACB1, FHDC1, FHOD3, FLI1, FLYWCH1, FRMPD3, FYB1, GARS1, GATAD2B, GBP2, GHR,
GIPC3, GOLGA1, GPR87, GRAMD4, GRM4, GZMK, H1-2, H4C2, HAO1, HAUS7, HBEGF, HELZ, HLA-C, HLTF, IGFN1, IGSF8, IL17B, IL25, IMPA2, INA, IRF9, ITGAV, ITPR3, KCNA10, KCNT1,
KIAA0825, KIAA1671, KIF13A, KIF19, KIF26B, KIR2DL4, KMT2C, KRIT1, KRTAP12-1, LIPM, LMTK2, LRP1B, LRRC20, LRRC26, LYAR, MAD1L1, MAP3K4, MBOAT2, MED12L, MGA, MGAM, MGAT4C, MID2, MIEF2, MPHOSPH10,
MS4A18, MTCL1, MTHFSD, MTO1, MUC16, MUC4, MUS81, MXRA5, MYH11, MYO5B, MYO7A, MYOF, MYOM2, NAV2, NBEAL1, NEB, NEK10, NIPA2, NLRP8, NRIP1, NUP107, NUP133, NUP153, NUP160, NUP85,
OIT3, OR4C46, OR4F15, OR4K15, OR5L2, OR8I2, OS9, OTOG, OVGP1, OXER1, PADI3, PAF1, PALD1, PARN, PARP12, PCDHGB1, PCDHGB2, PCLO, PDE4B, PDE4D, PDP2, PDSS2, PGR, PHACTR2, PIEZO2,
PIGB, PIK3CB, PKD1L2, PKD1L3, PLCH1, PLCL1, PLEKHG5, PLXND1, PMPCB, POPDC2, PPFIBP2, PPOX, PPP1R15B, PPWD1, PREX2, PRRC2A, PSAT1, PSG8, PTCH1, PTPRC, PTPRD, PTPRJ, PTTG1, RAE1, RBM6,
RBP3, RDM1, RECQL4, REG3A, RERG, RGL3, RGS12, RGS4, RNF17, ROBO1, ROR2, RPL3, RRP1, RSPO2, RUBCNL, RYR1, SACK1H, SARDH, SBF1, SCARF1, SCML4, SCN10A, SCN1A, SDK1, SEC62,
SELP, SETD2, SH2B3, SHBG, SLC35D3, SLC52A2, SLC5A1, SLCO6A1, SLFN12, SMARCA4, SOAT2, SOD2, SOS2, SOX6, SPAG1, SPATA6, SPECC1, SPESP1, SPMAP2, SPTA1, SPTY2D1, SRGAP2, SRRM2, STAG2, STC2,
STRC, SUPT3H, SUPT5H, SYNCRIP, SYNE1, SYT13, SYTL2, TAF15, TAF9, TANC2, TAS2R9, TCHP, THOP1, TKTL2, TM9SF1, TM9SF2, TMC2, TNFRSF19, TNRC18, TP53, TRAF6, TRIM11, TRIML2, TSGA10IP, TSPAN16,
TTF1, TTLL4, TTN, TXLNA, TYR, UBE2N, UGT1A10, UMODL1, USH2A, VSIG10, WDR36, WDR46, WRN, ZBTB26, ZEB2, ZFHX3, ZNF16, ZNF30, ZNF563, ZNF619, ZNF622, ZNF669, ZNF670, ZNF717
